positive regulation of autophagy (GO:0010508)
Danio rerio, FishEnrichr library GO Biological Process 2018

Set type: genes annotated to a Gene Ontology biological process

Genes (10):
- sh3bp4a (SH3-domain binding protein 4a)
- sesn2 (sestrin 2)
- rnf152 (ring finger protein 152)
- fbxo7 (F-box protein 7)
- sesn3 (sestrin 3)
- sesn1 (sestrin 1)
- nprl2 (NPR2 like, GATOR1 complex subunit)
- scoca (short coiled-coil protein a)
- scocb (short coiled-coil protein b)
- si:zfos-80g12
